# NONHSAG051180

Organism: Homo sapiens
Source: miEAA, NPInter precursor

microRNAs (8):
hsa-mir-137, hsa-mir-181c, hsa-mir-181d, hsa-mir-32, hsa-mir-320a, hsa-mir-6766, hsa-mir-6807, hsa-mir-98
